Gene set: gtp
Species: Homo sapiens
Database: Harmonizome dataset Phosphosite Textmining Biological Term Annotations
Set type: biological term
Association: protein-biological term associations by occurrence of biological term in abstracts of publications describing phosphosite on protein
Measurement: association by text-mining

Genes (88):
- PLD1 (phospholipase D1)
- PTK2 (protein tyrosine kinase 2)
- MYL9 (myosin light chain 9)
- RGS19 (regulator of G protein signaling 19)
- RAF1 (Raf-1 proto-oncogene, serine/threonine kinase)
- RGS10 (regulator of G protein signaling 10)
- RACGAP1 (Rac GTPase activating protein 1)
- RNF7 (ring finger protein 7)
- ARHGEF2 (Rho/Rac guanine nucleotide exchange factor 2)
- GNB1 (G protein subunit beta 1)
- PDE6G (phosphodiesterase 6G)
- EIF5 (eukaryotic translation initiation factor 5)
- SAMHD1 (SAM and HD domain containing deoxynucleoside triphosphate triphosphohydrolase 1)
- RGS9 (regulator of G protein signaling 9)
- SLC18A2 (solute carrier family 18 member A2)
- DSTN (destrin, actin depolymerizing factor)
- CASP8 (caspase 8)
- RELA (RELA proto-oncogene, NF-kB subunit)
- IFI16 (interferon gamma inducible protein 16)
- GRIA2 (glutamate ionotropic receptor AMPA type subunit 2)
- MAPK3 (mitogen-activated protein kinase 3)
- EEF2 (eukaryotic translation elongation factor 2)
- RAB24 (RAB24, member RAS oncogene family)
- ARHGDIA (Rho GDP dissociation inhibitor alpha)
- STMN1 (stathmin 1)
- RRAD (RRAD, Ras related glycolysis inhibitor and calcium channel regulator)
- NOS3 (nitric oxide synthase 3)
- RGS7 (regulator of G protein signaling 7)
- IRS1 (insulin receptor substrate 1)
- MAP2K4 (mitogen-activated protein kinase kinase 4)
- EIF2S3 (eukaryotic translation initiation factor 2 subunit gamma)
- SRC (SRC proto-oncogene, non-receptor tyrosine kinase)
- RHOQ (ras homolog family member Q)
- RRAS (RAS related)
- RAB4A (RAB4A, member RAS oncogene family)
- ADRA2A (adrenoceptor alpha 2A)
- RPS6KB1 (ribosomal protein S6 kinase B1)
- KCNN4 (potassium calcium-activated channel subfamily N member 4)
- ARHGAP22 (Rho GTPase activating protein 22)
- ARHGEF7 (Rho guanine nucleotide exchange factor 7)
- CRK (CRK proto-oncogene, adaptor protein)
- GCH1 (GTP cyclohydrolase 1)
- PDGFRB (platelet derived growth factor receptor beta)
- NME1 (NME/NM23 nucleoside diphosphate kinase 1)
- MAP2K3 (mitogen-activated protein kinase kinase 3)
- GEM (GTP binding protein overexpressed in skeletal muscle)
- VIM (vimentin)
- DNM1 (dynamin 1)
- PXN (paxillin)
- CDC34 (cell division cycle 34, ubiquitin conjugating enzyme)
- GNAT1 (G protein subunit alpha transducin 1)
- NET1 (neuroepithelial cell transforming 1)
- RGS16 (regulator of G protein signaling 16)
- AKT1 (AKT serine/threonine kinase 1)
- MAPK1 (mitogen-activated protein kinase 1)
- CIITA (class II major histocompatibility complex transactivator)
- GUCY1B1 (guanylate cyclase 1 soluble subunit beta 1)
- RHOA (ras homolog family member A)
- LIMK2 (LIM domain kinase 2)
- ARHGAP35 (Rho GTPase activating protein 35)
- RHOU (ras homolog family member U)
- PAK1 (p21 (RAC1) activated kinase 1)
- CFL1 (cofilin 1)
- EIF6 (eukaryotic translation initiation factor 6)
- CDK5 (cyclin dependent kinase 5)
- MARCKS (myristoylated alanine rich protein kinase C substrate)
- ENPP2 (ectonucleotide pyrophosphatase/phosphodiesterase 2)
- ALB (albumin)
- VAV1 (vav guanine nucleotide exchange factor 1)
- BRAF (B-Raf proto-oncogene, serine/threonine kinase)
- LIMK1 (LIM domain kinase 1)
- EIF2S1 (eukaryotic translation initiation factor 2 subunit alpha)
- DNM1L (dynamin 1L)
- STC2 (stanniocalcin 2)
- RASA1 (RAS p21 protein activator 1)
- TP53 (tumor protein p53)
- BCAR1 (BCAR1 scaffold protein, Cas family member)
- LRRK2 (leucine rich repeat kinase 2)
- MYL12B (myosin light chain 12B)
- PTK2B (protein tyrosine kinase 2 beta)
- KDELR1 (KDEL endoplasmic reticulum protein retention receptor 1)
- RAP1B (RAP1B, member of RAS oncogene family)
- TUBB (tubulin beta class I)
- GRIA1 (glutamate ionotropic receptor AMPA type subunit 1)
- CTPS2 (CTP synthase 2)
- H3C1 (H3 clustered histone 1)
- AGAP2 (ArfGAP with GTPase domain, ankyrin repeat and PH domain 2)
- CTTN (cortactin)
